male meiosis I (GO:0007141)
Homo sapiens, miEAA, GO Annotations indirect mature

microRNAs (205):
hsa-let-7a-5p, hsa-let-7b-5p, hsa-let-7f-2-3p, hsa-miR-1-3p, hsa-miR-106a-5p, hsa-miR-106b-5p, hsa-miR-1179, hsa-miR-1185-1-3p, hsa-miR-1185-2-3p, hsa-miR-122-5p, hsa-miR-1227-3p, hsa-miR-1229-3p, hsa-miR-124-3p, hsa-miR-126-5p, hsa-miR-1277-5p, hsa-miR-1285-3p, hsa-miR-1304-3p, hsa-miR-1305, hsa-miR-130b-3p, hsa-miR-142-5p, hsa-miR-1468-3p, hsa-miR-155-5p, hsa-miR-15a-5p, hsa-miR-16-5p, hsa-miR-17-5p,
hsa-miR-185-5p, hsa-miR-190a-3p, hsa-miR-193b-3p, hsa-miR-193b-5p, hsa-miR-196a-5p, hsa-miR-197-3p, hsa-miR-20a-5p, hsa-miR-20b-5p, hsa-miR-221-3p, hsa-miR-26b-5p, hsa-miR-27a-3p, hsa-miR-27b-3p, hsa-miR-28-5p, hsa-miR-302a-3p, hsa-miR-302b-3p, hsa-miR-302c-3p, hsa-miR-302d-3p, hsa-miR-302e, hsa-miR-3065-5p, hsa-miR-31-5p, hsa-miR-3117-5p, hsa-miR-3124-3p, hsa-miR-3130-3p, hsa-miR-3139, hsa-miR-3157-5p,
hsa-miR-3162-5p, hsa-miR-3163, hsa-miR-3170, hsa-miR-3187-5p, hsa-miR-3202, hsa-miR-335-3p, hsa-miR-335-5p, hsa-miR-342-3p, hsa-miR-3609, hsa-miR-3613-3p, hsa-miR-3662, hsa-miR-3665, hsa-miR-3675-3p, hsa-miR-3685, hsa-miR-371a-5p, hsa-miR-371b-5p, hsa-miR-372-3p, hsa-miR-372-5p, hsa-miR-373-3p, hsa-miR-373-5p, hsa-miR-375-3p, hsa-miR-376c-3p, hsa-miR-377-3p, hsa-miR-384, hsa-miR-3908,
hsa-miR-3924, hsa-miR-3942-5p, hsa-miR-410-3p, hsa-miR-423-3p, hsa-miR-425-5p, hsa-miR-4252, hsa-miR-4271, hsa-miR-4275, hsa-miR-4282, hsa-miR-4306, hsa-miR-4432, hsa-miR-4433a-3p, hsa-miR-4433b-3p, hsa-miR-4464, hsa-miR-4475, hsa-miR-4492, hsa-miR-4498, hsa-miR-4505, hsa-miR-4510, hsa-miR-455-5p, hsa-miR-4635, hsa-miR-4639-3p, hsa-miR-4644, hsa-miR-4666a-5p, hsa-miR-4684-5p,
hsa-miR-4691-3p, hsa-miR-4693-3p, hsa-miR-4696, hsa-miR-4703-5p, hsa-miR-4725-3p, hsa-miR-4731-5p, hsa-miR-4747-5p, hsa-miR-4748, hsa-miR-4768-3p, hsa-miR-4795-3p, hsa-miR-4796-3p, hsa-miR-483-5p, hsa-miR-494-3p, hsa-miR-498-5p, hsa-miR-5000-5p, hsa-miR-5001-5p, hsa-miR-5003-5p, hsa-miR-5009-3p, hsa-miR-500a-5p, hsa-miR-500b-3p, hsa-miR-5011-5p, hsa-miR-508-5p, hsa-miR-5087, hsa-miR-5089-3p, hsa-miR-513a-5p,
hsa-miR-5189-5p, hsa-miR-5192, hsa-miR-5196-5p, hsa-miR-519d-3p, hsa-miR-520a-3p, hsa-miR-520b-3p, hsa-miR-520c-3p, hsa-miR-520d-3p, hsa-miR-520d-5p, hsa-miR-520e-3p, hsa-miR-524-5p, hsa-miR-526b-3p, hsa-miR-526b-5p, hsa-miR-548aa, hsa-miR-548ac, hsa-miR-548ah-5p, hsa-miR-548aj-5p, hsa-miR-548ap-3p, hsa-miR-548aw, hsa-miR-548bb-3p, hsa-miR-548c-3p, hsa-miR-548d-3p, hsa-miR-548f-5p, hsa-miR-548g-5p, hsa-miR-548h-3p,
hsa-miR-548t-3p, hsa-miR-548x-5p, hsa-miR-548z, hsa-miR-5580-3p, hsa-miR-5585-3p, hsa-miR-5589-3p, hsa-miR-5590-3p, hsa-miR-5691, hsa-miR-574-5p, hsa-miR-5787, hsa-miR-592, hsa-miR-597-5p, hsa-miR-610, hsa-miR-612, hsa-miR-6127, hsa-miR-6129, hsa-miR-6130, hsa-miR-6133, hsa-miR-616-5p, hsa-miR-625-5p, hsa-miR-6512-3p, hsa-miR-6512-5p, hsa-miR-657, hsa-miR-661, hsa-miR-6720-5p,
hsa-miR-6731-5p, hsa-miR-6760-5p, hsa-miR-6769a-3p, hsa-miR-6771-3p, hsa-miR-6780b-5p, hsa-miR-6795-5p, hsa-miR-6800-5p, hsa-miR-6802-3p, hsa-miR-6805-3p, hsa-miR-6807-5p, hsa-miR-6813-5p, hsa-miR-6849-3p, hsa-miR-6855-5p, hsa-miR-6860, hsa-miR-6873-5p, hsa-miR-6887-5p, hsa-miR-708-5p, hsa-miR-7155-5p, hsa-miR-7515, hsa-miR-760, hsa-miR-762, hsa-miR-766-3p, hsa-miR-7845-5p, hsa-miR-8064, hsa-miR-8068,
hsa-miR-8085, hsa-miR-92b-5p, hsa-miR-93-5p, hsa-miR-939-3p, hsa-miR-95-5p
